# mitochondrial outer membrane translocase complex

Organism: Candida tropicalis MYA-3404
Source: Gene Ontology annotations
Aspect: cellular component
Evidence codes: IEA electronic annotation

A large complex of the mitochondrial outer membrane that mediates transport of proteins into all mitochondrial compartments.

Genes annotated directly (1):
- TOM20 (Tom20p): part of, IEA

Identifier: GO:0005742
Synonyms: mitochondrion outer membrane translocase complex
Parent terms: is a outer mitochondrial membrane protein complex
